Set: diabetic retinopathy
Species: Homo sapiens
Database: Harmonizome dataset GAD Gene-Disease Associations
Description: Disease of the RETINA as a complication of DIABETES MELLITUS. It is characterized by the progressive microvascular complications, such as ANEURYSM, interretinal EDEMA, and intraocular PATHOLOGIC NEOVASCULARIZATION. (Experimental Factor Ontology, EFO_0003770)
Set type: disease
Association: gene-disease associations curated from genetic association studies
Measurement: genetic association by data aggregation from genome-wide association and other genetic association studies

Genes (10):
ACE, NOS2, LTA, AKR1B1, IGF1, NOS3, ITGA2, VEGFA, TNF, CA1
